Structure: intestine smooth muscle longitudinal layer
Species: Mus musculus
Database: Alliance of Genome Resources curated wild-type expression
Identifier: EMAPA:38068
Parent terms: part of intestine smooth muscle
Child terms with annotated genes: large intestine smooth muscle longitudinal layer (2); small intestine smooth muscle longitudinal layer (1)
Aspect: anatomical structure

Genes expressed here (1):
- Acta2 (actin alpha 2, smooth muscle, aorta): (TS28, immunohistochemistry) PMID:37278766; (TS23, immunohistochemistry) PMID:29196262; 2 more

Further genes annotated to more specific terms (1):
Carmn
